increased number of Rad52 foci at telomeres
Schizosaccharomyces pombe, PomBase single-locus phenotype annotations

A cell phenotype observed in the vegetative growth phase of the life cycle in which the number of DNA replication pause sites in telomeric regions at which the protein Rad52 (also called Rad22) accumulates is greater than normal.

Identifier: FYPO:0004846
Synonyms: increased number of Rad22 foci at telomeres; increased number of Rad52 foci at telomeres during vegetative growth
Parent terms: is a increased number of Rad52 foci during vegetative growth

Genes whose perturbation gives this phenotype (1):
- ssb1 (DNA replication factor A subunit Ssb1): rad11-D223Y (amino_acid_mutation, Not assayed or wild type, microscopy) PMID:26041456
